# negative regulation of hepatocyte growth factor production

Organism: Homo sapiens
Source: Gene Ontology annotations
Aspect: biological process
Evidence codes: IDA direct assay; IMP mutant phenotype

Any process that stops, prevents, or reduces the frequency, rate, or extent of hepatocyte growth factor production.

Genes annotated directly (2):
- MIR199A1 (microRNA 199a-1): involved in, IMP (occurs in hepatic stellate cell) PMID:28358369
- INHBB (inhibin subunit beta B): involved in, IDA PMID:12419948

Identifier: GO:0032686
Synonyms: down regulation of hepatocyte growth factor production; down-regulation of hepatocyte growth factor production; downregulation of hepatocyte growth factor production; negative regulation of HGF production; negative regulation of scatter factor production
Parent terms: is a negative regulation of cytokine production; is a regulation of hepatocyte growth factor production; is a negative regulation of protein metabolic process
Regulates: negatively regulates hepatocyte growth factor production
